hsa-miR-940
Homo sapiens, DIANA-TarBase v9

Targets supported by CLASH, PAR-CLIP (1):
- NHSL3 (NHS like 3)

Targets supported by Chimeric fragments (7):
- AIF1L (allograft inflammatory factor 1 like)
- XBP1 (X-box binding protein 1)
- VGLL4 (vestigial like family member 4)
- CAMSAP2 (calmodulin regulated spectrin associated protein family member 2)
- SMIM13 (small integral membrane protein 13)
- LRIG3 (leucine rich repeats and immunoglobulin like domains 3)
- TES (testin LIM domain protein)

Targets supported by Chimeric fragments, HITS-CLIP (2):
CDKN3 ZSWIM6

Targets supported by Chimeric fragments, PAR-CLIP (6):
- AURKA (aurora kinase A)
- RBBP5 (RB binding protein 5, histone lysine methyltransferase complex subunit)
- CTDSPL (CTD small phosphatase like)
- AKAP1 (A-kinase anchoring protein 1)
- TEX261 (testis expressed 261)
- SF3B3 (splicing factor 3b subunit 3)

Targets supported by ELISA, Luciferase Reporter Assay, qPCR (1):
SERPINA1

Targets supported by HITS-CLIP (111):
RANBP9, AFF1, GMDS, TRIM67, VAT1, PEX3, EFNA1, PTBP1, ZER1, TSEN15, CTNNB1, WASF2, TM9SF2, FAM171A1, RIMBP2, CPT1A, MED13L, PRPF40A, TCF12, PPP4R3A, BCORL1, UBE2D3, LGI2, ZNF532, EEA1,
EFR3B, PCIF1, TUG1, RANBP10, PTK2, TIMM9, LIFR, HLCS, HDGFL3, ARL8B, SOS2, CPEB4, SYT1, ENSG00000288721, ENSG00000289517, MMP16, TPP1, PTGR3, IP6K2, KLF7, AGAP1, CCDC117, ASPHD1, FUT9, PRKDC,
SCN3B, KLHL9, GRIK3, MTFR1L, CFL2, LARP4B, AHCTF1, MSMO1, SNX25, NSMAF, SLC12A2, CHP1, HIPK1, DCAF1, SMIM14, ARHGEF7, PITPNA, SEMA6D, SMAD2, LTN1, GRIN2A, WAC, NDFIP1, GRPEL2, CCND2,
HSD17B12, CDK14, CLK2, ELAVL2, BACH2, GULP1, SLC35A5, VPS13B, ARF3, DYNC1LI2, USP49, SLC32A1, SEC11A, ATP6V0A2, PURA, PRKAG2, ARL4A, RPS6KB1, CASTOR2, RNF144A, LONRF1, NETO2, SPOPL, ANO4, PSMC2,
ARID5B, SF3B1, FRYL, WNK1, RAPGEF4, GLT1D1, KCNQ5, DCAF10, WSB2, SLC23A2, DMXL2

Targets supported by HITS-CLIP, PAR-CLIP (31):
- ZNF207 (zinc finger protein 207)
- ATP2A2 (ATPase sarcoplasmic/endoplasmic reticulum Ca2+ transporting 2)
- PRRC2C (proline rich coiled-coil 2C)
- PPP1R9B (protein phosphatase 1 regulatory subunit 9B)
- KLHL15 (kelch like family member 15)
- RNF10 (ring finger protein 10)
- ADNP (activity dependent neuroprotector homeobox)
- GPR27 (G protein-coupled receptor 27)
- KBTBD6 (kelch repeat and BTB domain containing 6)
- SIPA1L1 (signal induced proliferation associated 1 like 1)
- IQGAP1 (IQ motif containing GTPase activating protein 1)
- CERS2 (ceramide synthase 2)
- NXF1 (nuclear RNA export factor 1)
- YWHAQ (tyrosine 3-monooxygenase/tryptophan 5-monooxygenase activation protein theta)
- EI24 (EI24 autophagy associated transmembrane protein)
- FOXK1 (forkhead box K1)
- MTCL2 (microtubule crosslinking factor 2)
- YWHAZ (tyrosine 3-monooxygenase/tryptophan 5-monooxygenase activation protein zeta)
- SLC71A2 (solute carrier family 71 member 2)
- ASH1L (ASH1 like histone lysine methyltransferase)
- PHF8 (PHD finger protein 8)
- XPO7 (exportin 7)
- WIPI2 (WD repeat domain, phosphoinositide interacting 2)
- PTPA (protein phosphatase 2 phosphatase activator)
- LRRC8B (leucine rich repeat containing 8 VRAC subunit B)
- BIRC6 (baculoviral IAP repeat containing 6)
- ARPP19 (cAMP regulated phosphoprotein 19)
- ZNF609 (zinc finger protein 609)
- LAPTM4A (lysosomal protein transmembrane 4 alpha)
- CRAMP1 (cramped chromatin regulator 1)
- CPSF6 (cleavage and polyadenylation specific factor 6)

Targets supported by Luciferase Reporter Assay, PAR-CLIP (1):
CD276

Targets supported by Luciferase Reporter Assay, TRAP, Western Blot, qPCR (1):
MYC

Targets supported by PAR-CLIP (862):
ATF4, DIAPH1, RAD23B, ZRANB1, CGGBP1, VARS1, SMAGP, SCYL1, TENT5A, TNPO2, RPS5, CDH1, SRCAP, ZFP36, COA4, GALNT10, PROSER1, HCLS1, EIF5, IFNGR1, EPHA2, SETD5, NOTCH2, COX7C, SEC24C,
UCK2, RPL28, ANKHD1-EIF4EBP3, ENTR1, UBN2, SLC7A2, LAMTOR3, BTAF1, DCAF4, WDR45B, MAL2, SLC7A5, TMEM127, SYNRG, PLCD3, SLC25A36, GPR107, FGFRL1, OTUD5, CCDC69, MYPN, CYC1, AMER1, ARID3B, GAS2L1,
GMEB1, EIF4EBP2, RAB10, CAPN1, WRNIP1, KLF9, TSPAN14, MAPRE3, IL6, FN1, ENSG00000254692, ALCAM, PTOV1, SMARCD1, NFIA, AP2B1, RAB15, CES2, ZNF791, HEG1, SLC25A14, TPM3, SON, LRRC1, TUT1,
ATP2C2, DDX24, IFI6, PYURF, CSMD3, CEBPG, WDR77, WDFY3, RTN4, GSS, DIDO1, SLC25A3, ATN1, ZNFX1, NUAK1, ARF1, SACK1D, CASP2, GPR156, PGRMC2, MED13, NPAS2, CCNB1, TBX19, TMEM219,
HMGCS1, NDRG1, OAS3, CRTC2, PON2, PAK1, SLC50A1, CCR5, MYCN, ZDHHC5, XRCC3, MAP1B, WBP2, CDK13, PREP, ATL3, PXN, PKP1, MLLT1, MYOF, ALG3, DUSP1, STARD3NL, PINK1, RNF25,
DPP9, ANKRD17, CCNI, EIF5A, AP5B1, SGPP1, KCNN4, SSU72, LEMD3, DLX1, PLA2G4A, TNRC6B, ZNF639, KLF3, PIM1, MEN1, SLC71A1, CEP350, NPLOC4, TXLNA, ABHD14B, NEURL1B, MARS2, PUM2, RGL2,
GALNT2, PRCC, USP54, TMEM131, GRSF1, PTPN23, PMAIP1, ARID2, DAB2IP, GUSB, NUP62, NCKAP5L, KPNA6, RIMOC1, CPD, CLN6, CRK, MSN, ELOA, SCD, NCOA3, ZC3H3, PELP1, MED12, MTMR12,
HDLBP, LMBR1, ZBTB39, SMARCC2, AKT1S1, FBRS, ZC3H12A, SRF, INPPL1, PSIP1, TBC1D10A, EDC4, TMEM181, ITGA2, DNAJB2, ZFYVE26, MAST4, AP2M1, PCBP4, DNAJC8, TGOLN2, LSR, UBE2Z, CITED4, PPCS,
CREBBP, GTF3C1, ELOVL5, KDM5C, RHOA, MDC1, AUNIP, PRPF3, PAICS, HEPHL1, EIF3K, ZNF598, TSTD2, ERF, ZBED1, BCAP29, TRMT10C, USP9X, SCP2, SLC29A1, HECTD1, RAB22A, RFK, CMTR1, RC3H1,
PTPN9, NR4A1, ABL2, POLE4, PXDN, CRKL, CUL5, CDCP1, RDH11, BCKDK, CREBRF, KRT80, RAB5C, GIGYF1, INPP5K, PYCR1, MX2, CDK6, NYNRIN, RAD54L2, FURIN, DOLPP1, SRP14, WEE1, WASF1,
SMG5, SEMA4F, RUNX1T1, MET, TNFRSF21, DIP2C, GUF1, EGFR, ENAH, ZFR, MRPS2, PABIR1, LRPPRC, STARD7, UNK, QKI, METTL26, FASN, BNIP2, PIGS, TMEM185B, PAF1, CAMTA2, SECISBP2L, HIF1A,
LARP1, PLEC, TMEM9B, PTTG1, HMG20A, CAPRIN1, ANXA11, ZBTB18, PAPPA, RAB5B, PABPN1, PCBD1, BCL9L, LDB1, PSENEN, SOX7, CPSF7, PRPF19, RNF24, TMED7-TICAM2, MPV17, STAU1, RTL8B, RASSF9, AQP5,
MISP, TUBB4B, SRSF1, HIVEP1, SNRPD3, PRR12, ATP13A3, SEC31A, GABPB1, SDC4, GFUS, MARCKS, SURF4, HMCN1, ILF3, MACROH2A1, ACIN1, TMEM161A, ARHGAP35, TET3, RGP1, TBC1D10B, TMEM214, CCT5, E2F1,
NCOA6, CCAR2, TMPO, GPATCH1, REPIN1, PARP1, TCP11L1, MAU2, CTSA, VDR, MPRIP, COXFA4, C5orf24, DDX17, SF3B2, ARHGAP1, TCF20, PPP2R5D, MX1, SLCO3A1, CDK16, ZMYM1, SLC38A1, ZIC2, CNOT9,
KMT2C, ARID1A, UBE2E1, GSE1, ANGEL1, PERP, RPN2, THBS1, SP1, PPP1R15A, EXPH5, CLTA, MTPN, SLC16A1, SCAF11, SUMO3, BCS1L, RAPGEF3, ARL6IP1, C11orf68, RNF13, RPL3, ZNF22, ETV4, SH3GL1,
CTSC, APOL6, TRIB3, ELFN2, ABCA2, PISD, NUCKS1, XRCC5, KLF10, CNTNAP1, WASL, RSF1, ARK2N, MAP3K9, SREBF2, UBAP1, AHNAK, RAD54B, SEMA3A, CDC42EP3, MLLT3, SLC6A6, INCENP, GMPPB, NUP54,
RC3H2, SEMA7A, TRIM28, FMC1-LUC7L2, WIPF2, GLRX5, TNC, STAT6, CPEB3, PAN2, CRTAP, CTDSP1, UBE2N, GSTP1, SMG1, RNF44, FOXK2, NDUFB4, IPO4, TBC1D20, SLCO4A1, PANK1, SMAD1, POLR1A, FOXM1,
MIDN, CTNND1, ZFYVE27, POLDIP3, ATP1A1, SMYD5, H2AX, DYNC1H1, DDR2, GFPT1, SHISA5, DVL3, HUWE1, ZFP41, CST3, SECTM1, RPLP1, AKAP11, RBFOX2, CHST3, KHSRP, MRFAP1, PHC3, ARL16, PPP4R1,
UBE2O, ZBED4, FBXO5, PKN1, MAT2A, GLS, PPP1R12C, IGSF9, SOCS3, TTLL12, GRAMD1A, OXSR1, BRWD3, BFAR, TMEM222, STT3B, GATAD2A, CNN3, HIGD2A, MAZ, PUM1, RAP1GAP2, PI3, SEC22A, PEA15,
PTPN12, MAK16, KCTD2, STRAP, TXNRD1, CORO1C, NES, CLCN3, RACGAP1, MT-ND4, SPEN, MARCHF9, MGAT1, ZFP91, TFAP4, POLA1, RBCK1, PALLD, ZWILCH, UBA1, ANP32E, GPATCH2, LRRC20, MYADM, MFF,
SPECC1L, CUEDC1, DOCK7, RPN1, ALDH1A3, CDK2AP2, AKIRIN1, PEAK1, AGRN, GNG12, DNASE2, FITM2, FRAT1, SACS, CLDN4, DGCR2, TLN1, MKNK1, RNF41, MBD6, MKNK2, LIN7C, GIT1, USP22, SLC44A2,
NAT10, KIAA1549, TMED9, KDELR2, KLHL21, CSRP1, PYGO2, SLC7A6, CCND1, NDRG3, GNAI2, TRIM14, EIF3E, TUBB, YTHDF3, MPZL2, FMNL3, ESD, KLC2, FOXP4, ANO1, ELK1, PIGT, CCNG1, TONSL,
EFNB1, IQSEC1, FHIP1A, GNB1, NCBP1, VANGL1, MARCHF7, IRGQ, PKM, PLD6, NRBP1, UBIAD1, DENND4B, MTCL3, LSS, HDAC7, DAG1, EIF4G1, SLC20A1, PPTC7, USP36, ZFP36L1, ERC1, PSME3IP1, ILRUN,
VMP1, TSC22D4, SGK1, RHOF, GLO1, SDE2, MAP2K7, CCNB2, UNC13D, RAF1, UMAD1, PPP1R18, HEATR1, PANK3, SYNGR2, WBP1L, PIK3C2A, SIX4, HMGB2, IL6ST, DAD1, NSD2, ATP1B1, TRIO, GPR87,
KIRREL1, GOT2, PRKAR2A, CAV1, KCNK1, AUP1, NDUFC2, CBX6, GIGYF2, TMEM164, OSBPL3, IGFBP4, VCL, DHX30, PIEZO1, YWHAB, RREB1, RNF214, RAB3GAP1, HNMT, TMEM106C, PRPF31, RBM27, SLC38A2, ABHD2,
KMT2D, LIPA, GDE1, KIF18B, CUX1, TRRAP, PTMS, FEM1B, SNX19, PLAGL2, SLC33A2, ASB8, AP1G2, BAG6, MTA2, MIEF1, SLC7A1, PRRC2A, PHLDB3, IP6K1, HLA-A, BCL9, PHF20L1, PYGO1, CREB3,
RCE1, ADCY6, MEX3B, TTC17, S1PR1, RNF217, SENP3, CALM2, RBM23, SLC35B2, LRRC58, PARP16, ARCN1, MYH9, WBP1, RITA1, STRN4, ATP6V0D1, SMDT1, CC2D1B, PPM1G, MRPS16, HMGA1, TRIM33, DENND11,
SBF1, LRRC59, NAA30, USP10, NOC2L, COG5, VKORC1L1, B4GALT5, CDCA5, JMY, CCDC6, TUBD1, VIM, CDC42BPA, UBR4, ZMIZ1, LMNB1, HSPA4, ZNF689, EXT1, ZDHHC8, TACSTD2, TSR1, ARPC5, IGF2,
PIGM, DENND2B, LCP1, ARL8A, NRM, DSG2, TFCP2, SBNO1, ARAP1, CYB561A3, FSTL1, LIF, DDX21, POM121C, RRP12, SRSF10, PRDX6, PTPN14, STIP1, LAD1, MKLN1, KRABD2, MDM2, RARA, TP53INP2,
SLC39A14, LMAN1, FST, E2F5, OAS2, URM1, USP14, DDRGK1, FAM120A, HADHA, UBQLN1, ZBTB22, ANXA7, EEF1D, PLAUR, MED15, NUFIP2, TARBP2, LAMP1, LMNA, TMBIM6, TRAF3, MAVS, FRMD6, RPAIN,
ADAM19, TMEM184B, WDCP, ACACA, NSD1, SCAP, TUBGCP2, MZT1, KLHDC3, DYM, PEDS1-UBE2V1, PAQR4, SRM, RIPK2, MSANTD7, FBXO21, TNRC18, SQSTM1, MAP3K7, OMA1, RNF40, CHML, ZNF267, STEAP4, CYP1B1,
ATF6, BLTP2, DBNDD2, PSD3, DCUN1D3, SCRIB, ZBTB40, PHTF2, CDK12, PROP1, YLPM1, SLC35C1, SYNC, IQGAP3, POGZ, LASP1, CLCF1, VAMP2, CLDND1, POU2F1, MYO1D, ZFP36L2, NDUFB11, KCNG1, DDI2,
SIK1, TMEM87A, MAP4, BCL2L11, HIPK2, HS2ST1, ZC3H4, LHFPL2, ZMYM3, SLC5A6, MAFF, BAZ2A, NSMF, LZTS2, TMEM94, CCAR1, TENT4A, DCBLD2, OGT, ITGB4, TAF10, MOB1A, SLC16A7, TMEM165, LMBR1L,
ANKRD11, SLC26A6, PHAF1, DLG5, ACTL6A, CLPTM1L, SUGP2, ARSJ, EEF2, WNT7B, SPTY2D1, CDK4, SDCBP, SYPL1, RPA1, GLE1, CLTB, CTXN1, XKR8, CD55, MGA, CDC42EP1, NUCLEOLIN, CELSR2, TMEM145,
CCDC12, GCLM, ATAD3A, BCL3, CTC1, CNNM2, BAG4, PDLIM7, PHB1, PIP5K1A, RINT1, DCAF7

Targets supported by qCLASH (8):
CXADR, GAPDH, HIC1, JUN, MARCKSL1, NSA2, PFKP, TMEM256-PLSCR3
